adult fruitless aDT-c neuron
Drosophila melanogaster, Alliance of Genome Resources curated wild-type expression

Adult fruitless neuron with its soma in the anterior brain, near the antennal lobe (Kimura et al., 2008; Cachero et al., 2010). It arborizes in the ipsilateral lateral accessory lobe and superior protocerebrum and a branch crosses the midline to form an arbor in the contralateral protocerebrum (Cachero et al., 2010). There is one of these cells per hemisphere (Kimura et al., 2008; Cachero et al., 2010).

Identifier: FBbt:00110419
Synonyms: aDT-c neuron; AL2 neuron; fru-aDT-c
Parent terms: is a fruitless expressing neuron; is a adult CNS neuron

Genes expressed here (1):
- fru (fruitless): (adult stage, in situ reporter) PMID:18786359; (adult stage, in situ reporter) PMID:20832311
